# X-linked severe combined immunodeficiency

Organism: Homo sapiens
Source: Enrichr library Rare Diseases AutoRIF Gene Lists
Set type: genes associated with a disease
Resource: https://amp.pharm.mssm.edu/geneshot/

Genes (194):
ACTA2, ACTB, ADA, ADO, AIRE, ALK, APCS, APOA1, ARHGEF1, ATRX, AURKA, BAD, BAX, BCL2, BCL2L1, BCR, BIRC3, BOLL, BTK, C2, C3, C5, CAMK2B, CARD11, CASP3,
CASP8, CAST, CBX3, CCND2, CCR5, CD14, CD19, CD1A, CD2, CD27, CD28, CD34, CD4, CD40, CD40LG, CD44, CD5, CD7, CD70, CD83, CD84, CDKN2A, CFB, CHD9, CHM,
COIL, CSF3R, CYBA, CYBB, DKC1, DMD, DOCK8, DUSP5, EDA, EFS, ELF1, EPCAM, EPO, F2, FAS, FASLG, FER, FGF2, FLT3, FMR1, FNBP1, FOS, FOXN1, FOXP3, FRY,
G6PD, GABPB1, GAN, HGF, HLA-A, HMGA2, HNRNPA2B1, HOXA7, HP, HPRT1, HTT, ICOS, IGF1R, IGFBP3, IKBKB, IKBKE, IKBKG, IL10, IL13, IL15, IL15RA, IL2, IL21, IL21R, IL2RA,
IL2RB, IL2RG, IL4, IL7, IL7R, IL9, IL9R, INA, IRAK1, IRAK2, IRAK4, IRF8, IRS1, ITCH, JAK1, JAK2, JAK3, KIT, LMO2, LRBA, LY6E, LY9, MAG, MAGT1, MAL,
MALT1, MAOA, MECOM, MEF2C, MGMT, MICA, MOG, MSC, MYC, MYD88, NFKB1, NMS, NODAL, NOTCH1, NRAS, NTM, OTC, PGD, PGK1, PIGA, PIK3CD, PIK3R1, PIN1, PIP, PNP,
POLI, POMC, PRDM16, PRKDC, PRKN, PRL, PTEN, PTPRC, RAG1, RAG2, RECK, RELA, REN, SCT, SERPING1, SH2D1A, SH3BP5, SLAMF6, SRC, SRI, STAT1, STAT3, STAT5B, STAT6, TAT,
TEC, TG, TLR2, TLR3, TLR4, TLR7, TLR9, TNF, TNFRSF13B, TNFSF13B, TPO, TSLP, TYK2, TYR, UBD, VAV1, WIPF1, XIAP, ZAP70
